parakeratosis
Mus musculus (genes given as human orthologs), Harmonizome dataset MPO Gene-Phenotype Associations

Abnormal formation of the keratinocytes of the epidermis characterized by persistence of nuclei, incomplete formation of keratin, and moistness and swelling of the keratinocytes. (Human Phenotype Ontology, HP_0001036)

Link: http://www.informatics.jax.org/searches/Phat.cgi?id=MP:0003427
Set type: phenotype
Association: gene-phenotype associations from phenotyping studies of knockout mice
Measurement: association by various assays depending on phenotype

Genes (22):
- CDSN (corneodesmosin)
- ITGB2 (integrin subunit beta 2)
- FOXP3 (forkhead box P3)
- DSG4 (desmoglein 4)
- IL1RN (interleukin 1 receptor antagonist)
- IKBKG (inhibitor of nuclear factor kappa B kinase regulatory subunit gamma)
- LRIG1 (leucine rich repeats and immunoglobulin like domains 1)
- JAG2 (jagged canonical Notch ligand 2)
- RIPK4 (receptor interacting serine/threonine kinase 4)
- KLF4 (KLF transcription factor 4)
- SPINK5 (serine peptidase inhibitor Kazal type 5)
- TTC7A (tetratricopeptide repeat domain 7A)
- SAV1 (salvador family WW domain containing protein 1)
- DSC1 (desmocollin 1)
- ABCA12 (ATP binding cassette subfamily A member 12)
- NFKBIZ (NFKB inhibitor zeta)
- SLC27A4 (solute carrier family 27 member 4)
- CHUK (component of inhibitor of nuclear factor kappa B kinase complex)
- SCD (stearoyl-CoA desaturase)
- SHARPIN (SHANK associated RH domain interactor)
- PKP3 (plakophilin 3)
- KRT76 (keratin 76)
